hypochondroplasia
Homo sapiens, DISEASES (Jensen lab), knowledge channel; confidence from 1 to 5

An osteochondrodysplasia that has material basis in mutation in the FGFR3 gene which affects ossification of cartilage and results in short limb dwarfism.

Identifier: DOID:0080041
Synonyms: HCH; hypochondrodysplasia
Parent terms: is a autosomal dominant disease; is a osteochondrodysplasia; is a Congenital Limb Deformities; is a Lordosis; is a Dwarfism

Genes annotated directly (1):
- FGFR3 (fibroblast growth factor receptor 3): confidence 5, MedlinePlus
